# ZNF165 (zinc finger protein 165)

Organism: Homo sapiens
Source: ChEA3 tissue library, muscle
Content: genes co-expressed with the factor in samples of this tissue

Co-expressed genes (300):
RBMX2, CEP15, CENPS, TIPRL, TGDS, SF3B6, RPS6, RAB9A, DNAJC8, ANKRD49, RNF113A, PSMD10, SLC25A14, SNW1, SUMO2, FUNDC1, TMCO1, HPF1, RPL26, ALG5, NUDT5, SFR1, PPIH, ZCCHC17, TXN,
CISD2, ATG4C, RPS18, RPS17, TBCA, MCTS1, PSMG2, CDK7, POLD3, HAUS1, VPS25, IFT25, MEA1, MED19, FRG1, DERL2, SUMO1, COMMD2, CFAP96, TMEM216, RSL24D1, METTL18, DPCD, SRP54, CHMP5,
COX7A2L, OSCP1, LSM2, THYN1, RPP40, LRR1, TTC9C, MED31, ZUP1, RPL21P134, ATG3, MAGOHB, RPL21P66, TRMT112, RP11-307O1.1, RPL36AL, SPA17, ERH, PDZD11, RTRAF, TAF9, RP11-344N17.2, PSMA1, CNIH1, SS18L2,
DPY30, GGPS1, SSBP1, CASP6, DDX50, CETN2, YEATS4, IFT52, EIF3M, RPL15, CTC-458A3.1, RPL11, RPL24, TMEM208, FKBPL, SNRPB2, EEF1E1, POLR2H, TMA16, ZNF830, PIGC, UXT, ARPC3, ANKRA2, GLOD4,
EAPP, RPL26L1, SDF2, PDCD10, SPCS2, PIERCE2, CKLF, NSL1, PIN4, TOMM5, C2orf76, RPL7, SNRPE, SNRPEP4, ARL13B, TXNDC9, RP11-6J24.3, YAE1, GGCT, PIH1D2, RARS2, DAD1, RBM34, OSTC, POLR2K,
SNRPD2, CD58, NOL7, RPL31, DGUOK, AGA, DYRK4, RAB11A, ORC5, ABRACL, CFDP1, ARL3, TCEAL9, RPS12, SSR4, FRG1CP, CFAP36, RNF181, NRBF2, ACP1, EXOSC8, RPS15AP40, IFT43, MRPS21, IFT74,
COIL, PLRG1, SEC61G, RPL9P2, PPIL3, CFAP300, RBIS, TMEM18, LZTFL1, IQCB1, PSENEN, FTLP8, ACTR6, RP11-165H4.2, ASTE1, SOD1, RPL36, IFT46, AC097523.1, DYNLT2B, DYNLRB2, BUD31, TAF12, BNIP1, POLR2G,
CLP1, RPL41, ESD, SELENOF, FAM229B, MRPL17, C4orf33, NR2C2AP, SLC35A1, NMI, POC5, EXOSC9, DYNLT1, RPS15AP38, TEX30, RP1-161C16.1, DNAJC25-GNG10, C11orf58, RPL37P23, PFDN5, RPS27A, ZNF223, RP11-339A7.1, TXNDC12, RP11-360D2.2,
TMEM14C, FRG1BP, RP11-73B8.1, SLC66A1LP, TIMM8AP1, MEAF6, HYLS1, UFC1, RPL32, NIFK, RPL35A, GEMIN8, RWDD2A, OST4, AC009474.2, SRP19, ADPRM, ZNF354A, TXNDC17, MAGOH, SKIC8, RFC1, LY96, INTS14, BBS12,
TCEAL8, TMEM14A, HSF2BP, NBDY, RPL21P65, C14orf119, RPL19, CCDC167, SWI5, CTB-55P19.1, SEC61B, PSMA5, PDCL, RPL35, LAGE3, C11orf98, PPCS, PSMA4, RPS27, DYNLL1, ORMDL2, RANGRF, RPA3, RPP21, NUCB2,
NAT1, TMEM256, RPS26P56, ALKBH2, SEC11A, LSM3, SNRPF, HSBP1, METTL4, RPS15A, PPIL4, NEDD8, TBPL1, RP11-432F4.2, BRK1, PCNA, GET1, RPL12P17, TMEM35B, CNIH4, MBIP, RPL21P119, APTX, ZNF670, RPS27L,
MPHOSPH6, CCDC59, RPL34, PWP1, NOP10, TMA7, SSR2, RP11-467I20.3, RPL39, COMMD6, MRFAP1L1, IFI27L1, TMEM60, CTB-31N19.4, ARL6, RHNO1, TASP1, AC020983.5, CDC23, KRTCAP2, BTF3L4P2, DUSP11, AC093698.1, EXOSC1, SNRPC
